Transcription factor: TSHZ2 (teashirt zinc finger homeobox 2)
Species: Homo sapiens
Database: ChEA3 tissue library, upper GI
Content: genes co-expressed with the factor in samples of this tissue

Co-expressed genes (300):
HELLS, PAG1, RP11-490K7.4, ATRNL1, RP11-317G22.2, MRPS17P1, SNRPCP8, DUTP8, RP11-200A13.2, H2BC27P, EMC3, NMD3P1, RPL35AP35, CEP57, CTD-3035D6.1, PSMA2P3, SLIT2, DPY19L2P3, TLE1P1, ATP5F1D, CASC3, AP000721.4, LZTS1, INHBE, MPHOSPH8,
AMD1P3, PEG10, BAAT, RP11-463O9.1, STEAP1B, TTI2, SDAD1P1, TOX, THUMPD2, TRPC3, RARS2, HMGN1, ATG10, ELP5, PITHD1, RPL23AP46, RPL36AP51, NECTIN3, CAMK4, TRMT112, RP11-1134I14.2, ITGAE, RCN2, TPTE2P1, TAC1,
GLI3, ZNF875, GET1, RP11-974F13.1, FAAP20, EIF2S3B, E2F7, CDH12P1, CDH12P3, RP11-974F13, SEPTIN6, AC009060.1, PTPRD, PRSS35, CNTD1, NR2F2, DPY30, VSX1, CADM1, NUDCD2, CELF4, NOVA1, CEP78, HCFC2, POLR2J2,
SEC31B, CETN2, RPLP1, POLR2F, NASP, MARCKS, SDC2, TTC3, RPL36P2, RBMS1, SSX5, RPL23AP35, FAM133B, SRGAP3, PRKAR2B, DSCAM, CPAP, MAK, SS18L2, C5orf24, CLIP3, MTRNR2L12, LSAMP, RPS5P2, SNRPD1,
CZIB, SGCE, GPR22, MDK, CDH12P4, RPS12, MTF2, DDX52, RBP1, NDUFB10, STMND1, C20orf96, CNRIP1, SAP18, RPL7P20, PSIP1, FAM110D, RPS28, PSMC3IP, RPL21P116, RAB6C, TBC1D9, MTND1P9, CCDC88A, MEST,
OLFM1, RAB11B, ST6GALNAC3, RPL35, TYMS, PCNX4, SHLD3, ZNF561, KCNK15, CNPY1, AP2S1, UBE2D2, CEP15, EAPP, PRKCE, KCNIP1, B4GALT7, SMTNL2, RPSAP11, FREM1, SNRNP27, ARMCX2, TET1, ARNT, MAP7D3,
TM2D3, PCDH8, PTN, FOXP2, SLC5A7, COX7A2, RPL22P22, PA2G4P2, CBLN4, RIF1, MTERF2, H3-3A, RP11-618I10.1, SCG5, IGFL2, RP11-515E23.1, ING3, ZNF835, COQ5, SRPK2, CACNA1G, MEIS1, RBM7, COA8, ZNF423,
TMEM98, CCDC34, TAS2R18P, COPG2, C2CD4C, TMTC2, C1orf50, AFG1L, RP11-467I20.3, RPL18P11, RPS13, RFC1, CTD-2503O16.1, FKBPL, MRPL27, RP11-249L21.4, BCL11A, POMP, SH3BGRL, MTND5P27, AHI1, CCDC167, AZIN2, RP11-427P5.2, RP11-404P21.8,
RP11-548N1.1, LRRC75B, SMC3, NAPG, VAMP2, ACSL6, BLACE, EFCAB3, RPS25, ZNF281, TASL, KLHL23, SPDYE12, BTBD8, ADAM1B, RP11-366M4.17, TM4SF18, TPK1, CIRBP, MRPL51, ZCCHC17, RP11-242C24.2, RP11-475C16.1, CDH11, ZNG1B,
ZNF486, NBEA, FLT3, SLIRP-OT1, RP11-597G23.1, SREK1IP1, IFT80, RPL18, NDUFS8, SEPTIN11, RP11-90D4.4, MIR9-1HG, THOC7, ZNF385B, NHERF2, RP11-80I15.1, IFFO1, MBL1P, GRM8, DUSP16, LRRC10, TMEM78, NELL2, RAD18, CTC-360G5.8,
BRCA2, PCDHB18P, DDAH2, MAPDA, HNRNPR, AMACR, RSRC2, PTH, RPL27, MRFAP1L1, EPHA5, FAIM2, PARP2, RPS15, SKA2, TMEM270, SRSF3, VSTM2A, ST6GALNAC5, RP11-348H3.2, UQCRQ, TUBB2B, DMRTC1B, MRPS11, RPL29P30,
RP11-15B17.2, RP1-140K8.2, SNTG1, SEC63, RP11-624L12.1, SIGLEC8, ARG2, MTRF1LP1, HOXA5, NELL1, SLC17A7, XCR1, HSPB1P1, EID1, KIRREL3, ATP8A2P3, ZNF292, PIN4, RP11-524C21.1, H4C3, RPL34, CORT, MCEE, DPPA3, EFCAB5
